Oxidative Stress Homo sapiens WP408
Homo sapiens, Enrichr library WikiPathways 2016

Set type: genes taking part in a curated pathway
Resource: http://www.wikipathways.org/index.php/Download_Pathways

Genes (31):
- CAT (catalase)
- CYBA (cytochrome b-245 alpha chain)
- CYP1A1 (cytochrome P450 family 1 subfamily A member 1)
- FOS (Fos proto-oncogene, AP-1 transcription factor subunit)
- GCLC (glutamate-cysteine ligase catalytic subunit)
- GPX1 (glutathione peroxidase 1)
- GPX3 (glutathione peroxidase 3)
- GSR (glutathione-disulfide reductase)
- GSTT2 (glutathione S-transferase theta 2 (gene/pseudogene))
- HMOX1 (heme oxygenase 1)
- JUNB (JunB proto-oncogene, AP-1 transcription factor subunit)
- LOC100129518
- MAOA (monoamine oxidase A)
- MAPK10 (mitogen-activated protein kinase 10)
- MAPK14 (mitogen-activated protein kinase 14)
- MGST1 (microsomal glutathione S-transferase 1)
- MT1X (metallothionein 1X)
- NFE2L2 (NFE2 like bZIP transcription factor 2)
- NFIX (nuclear factor I X)
- NFKB1 (nuclear factor kappa B subunit 1)
- NOX4 (NADPH oxidase 4)
- NQO1 (NAD(P)H quinone dehydrogenase 1)
- SOD1 (superoxide dismutase 1)
- SOD2 (superoxide dismutase 2)
- SOD3 (superoxide dismutase 3)
- SP1 (Sp1 transcription factor)
- TXN2 (thioredoxin 2)
- TXNRD1 (thioredoxin reductase 1)
- TXNRD2 (thioredoxin reductase 2)
- UGT1A6 (UDP glucuronosyltransferase family 1 member A6)
- XDH (xanthine dehydrogenase)
